# Acute exacerbation of chronic obstructive airways disease

Organism: Homo sapiens
Source: DisGeNET, all sources
Class: Disease or Syndrome

Score 0.1 to 0.3 (1):
- COPD (Pulmonary disease, chronic obstructive, severe early-onset)

Score below 0.1, mostly text-mined (62):
CRP, IL17A, ACE2, AVP, IFNG, IL1B, IL4, TNF, ALAS2, ALB, ANPEP, APC, SERPING1, C1QC, CA1, CASP1, CD28, TNFSF8, CHGA, COL4A5, DPP4, ELANE, FCGR3A, FCGR3B, MSTN,
CXCR3, GRN, HP, HSPB1, HSPB2, IL2, IL6, CXCL8, IL13, IL18, CXCL10, LGALS3, MMP12, MUC1, ORM1, PIK3CA, PIK3CB, PIK3CD, PIK3CG, PTPRC, RNASE2, RNASE3, CCL2, SFTPD, TIMP4,
TMOD1, EPX, HSPB3, LITAF, C1RL, FSD1, SLC2A10, FSD1L, BANF2, MIR146A, MIR149, MIR23A

UMLS: C0340044
